positive regulation of intracellular signal transduction (GO:1902533)
Danio rerio, FishEnrichr library GO Biological Process GeneRIF Predicted zscore

Set type: genes predicted for the term from their co-expression with genes already linked to it

Genes (108):
acvr1l, adar, ajuba, akap12b, anln, aplnrb, arf1, aspm, avd, caprin2, ccne1, cdc25b, cdh1, cdk2, cdt1, chd8, chrd, cnot8, ctcf, ctnna1, ctsba, ddx39ab, ddx46, dhx16, dkk1b,
dtl, dvl2, efnb2b, elavl1a, elavl2, epb41l5, esco2, fbl, fgf3, fgf8a, fgfr1a, foxa3, foxi1, ftr82, gata6, gna13b, gpc4, grhl3, gsc, gspt1l, has2, hcfc1a, hdac1, heatr1, her5,
ippk, irag2, irx7, ism1, klf17, krt8, lft1, lft2, llgl1, lnx2b, med24, metap2b, micall2a, mttp, nanog, ncapd2, ncaph, nolc1, nucleolin, pak4, pard6gb, pip5k1aa, plk1, pou5f3, prpf8,
rac1a, racgap1, rad21a, rarab, rbpja, ror2, ruvbl2, sae1, sall4, sass6, septin9a, slc16a1b, smad5, smarca4a, snai1a, snu13b, sox11b, sox32, ssrp1a, tbx16, tbxta, tdgf1, tjp3, tmprss4a, tnpo2a,
ttk, uhrf1, utp25, vangl2, vrtn, wee1, wnt11, wnt8a
